Heart Transplant Rejection
Homo sapiens, miEAA, HMDD precursor

microRNAs (2):
hsa-mir-142, hsa-mir-31
